ENTREP2 (Homo sapiens): relations recorded in curated interaction databases

ENTREP2 interacts with CLK1 (BioGRID) [PMID 26167880].